# cranial ganglion development (GO:0061550)

Organism: Mus musculus
Source: miEAA, GO Annotations indirect mature

microRNAs (8):
mmu-miR-185-5p, mmu-miR-200a-3p, mmu-miR-203-5p, mmu-miR-324-3p, mmu-miR-434-3p, mmu-miR-680, mmu-miR-690, mmu-miR-9-5p
